GO term: regulation of long-term neuronal synaptic plasticity
Species: Caenorhabditis elegans
Database: Gene Ontology annotations
Description: A process that modulates long-term neuronal synaptic plasticity, the ability of neuronal synapses to change long-term as circumstances require. Long-term neuronal synaptic plasticity generally involves increase or decrease in actual synapse numbers.
Identifier: GO:0048169
Parent terms: is a regulation of neuronal synaptic plasticity
Aspect: biological process
Evidence codes: IMP mutant phenotype

Genes annotated directly (1):
- dgk-3 (putative diacylglycerol kinase 3): involved in, IMP PMID:17086178
